# EFEMP1

Organism: Homo sapiens
Source: Enrichr library BioPlex 2017
Set type: proteins that physically interact with the named protein or belong to its complex
Resource: http://bioplex.hms.harvard.edu/

Genes (30):
APOD, AZGP1, BIN2, CRTAC1, E4F1, EGFL7, FBLN1, HSPA5, LTBP1, OCLN, POLR3C, POLR3G, ZBTB9, ZNF136, ZNF316, ZNF324, ZNF358, ZNF398, ZNF408, ZNF444, ZNF460, ZNF627, ZNF628, ZNF646, ZNF669,
ZNF696, ZNF747, ZNF768, ZNF791, ZSCAN21
